Set: anorexia
Species: Homo sapiens
Database: Harmonizome dataset HPO Gene-Disease Associations
Description: A lack or loss of appetite for food (as a medical condition). (Human Phenotype Ontology, HP_0002039)
Link: http://compbio.charite.de/hpoweb/showterm?id=HP:0002039
Set type: phenotype
Association: gene-phenotype associations by mapping disease genes to disease phenotypes
Measurement: association by data aggregation

Genes (41):
ALPL, ARG1, ATM, C4A, CBS, CCND1, GLA, HLA-B, HMBS, IL10, IL12B, IL12RB2, IL23R, MEFV, MLX, MMACHC, MMADHC, MMUT, MT-CO1, MT-CO2, MT-CO3, MT-ND1, MT-ND4, MT-ND5, MT-ND6,
MT-TF, MT-TH, MT-TL1, MT-TQ, MT-TS1, MT-TS2, MT-TW, MYD88, NOD2, PTPN22, PTPN3, SLC39A4, SLC46A1, STAT4, TGFB1, TLR4
